Gene set: did-2
Species: Caenorhabditis elegans
Database: WormEnrichr library Gene Interaction Hubs BioGRID 2018
Set type: interaction partners of the named gene

Genes (9):
sem-5, bar-1, let-60, daf-2, sma-6, let-756, egl-15, let-23, glp-1
